microRNA set: Th
Species: Rattus norvegicus
Database: miEAA, miRTarBase mature

microRNAs (1):
- rno-let-7d-5p
